Upper limb spasticity
Homo sapiens, DisGeNET, all sources

UMLS: C1273957
Class: Finding

Score 0.1 to 0.3 (14):
CLCN4, KIF5A, PIGA, CYP7B1, WASHC5, ERLIN2, SPART, ZFYVE26, ACTL6B, RARS2, GJC2, THOC2, ALS2, GBA2
